# abnormal hair cycle telogen phase

Organism: Mus musculus
Source: Mouse Genome Informatics, Mammalian Phenotype annotations of single-gene genotypes

anomaly in the resting or quiescent phase of the hair growth cycle which follows cessation of proliferation (catagen) and precedes hair loss

Genes whose perturbation gives this phenotype (4):
- Gk5 (glycerol kinase 5): Gk5<m1Btlr>/Gk5<m1Btlr> PMID:28607088
- Acer1 (alkaline ceramidase 1): Acer1<tm1(KOMP)Vlcg>/Acer1<tm1(KOMP)Vlcg> PMID:29056331
- Sgk3 (serum/glucocorticoid regulated kinase 3): Sgk3<fz-ica>/Sgk3<fz-ica> PMID:16026577
- Trpv1 (transient receptor potential cation channel, subfamily V, member 1): Trpv1<tm1Jul>/Trpv1<tm1Jul> PMID:16645591

Identifier: MP:0008860
Parent terms: is a abnormal hair cycle
